RNA surveillance
Candida parapsilosis CDC317, Gene Ontology annotations

A process that identifies and degrades defective or aberrant RNAs.

Identifier: GO:0071025
Synonyms: aberrant RNA catabolic process; RNA quality control
Parent terms: is a RNA catabolic process
Child terms with annotated genes: nuclear RNA surveillance (5); tRNA surveillance (1)
Aspect: biological process
Evidence codes: IEA electronic annotation

Genes annotated directly (1):
- CPAR2_802540 (ribosome dissociation factor): acts upstream of or within, IEA

Further genes annotated to more specific terms (6):
CPAR2_400650, CPAR2_406030, CPAR2_700760, PAP1, RAT1, RRP6
